Organism: Homo sapiens
Source: ChEA3, GTEx co-expression library
Content: the 300 genes whose expression follows the factor's most closely across GTEx samples

Co-expressed genes (300):
TYW5, ZNF701, ZNF780A, ZNF417, TMEM260, ZNF182, ZKSCAN7, ING3, LHX4, ACBD6, ZNF564, ZNF557, ZNF776, PMS2P3, ASB16-AS1, ZNF230, ZNF799, ZNF674, TIRAP, CCDC174, TEFM, ZNF224, TRIM52, RPL32P3, SCYL3,
ZSCAN16, TRIM27, MRPL53, RAD51-AS1, CWC22, ANKRD49, PIGBOS1, C2orf68, METTL25, ASTE1, ASB7, CCDC142, MBD4, FSAF1, UBR2, ZNF7, USP3, SNRNP48, RSBN1L, UBR5-DT, ZNF763, ZNF611, ZBTB34, ZNF81, MED17,
EPC1, GTF2H2C, NME6, MED23, BCDIN3D, WDR5B, C8orf44, FBXO38, WRAP73, ZSWIM3, RSBN1, METTL4, ZNF691, ZNF397, SWSAP1, ZNF33A, ABHD13, GDAP2, VIM-AS1, ELMOD2, RBM45, FPGT, ZNF140, ALOX12-AS1, THAP6,
ARSG, ZNF225, ZNF484, NAA60, ZNF816, ZNF852, TRDMT1, MCM3AP-AS1, TMCO6, ZNF333, PUS10, RNASEL, INTS4, PHF20L1, PAPOLG, ZNF490, AP4B1-AS1, NMI, ZNF180, ZNF45, CTBS, TCEANC, GHRLOS, BCLAF3, ALG6,
ZNF222, ZNF155, NUDT16L2P, ZNF619, NSUN3, PIGB, TTC9C, ZNF354A, CAPN10-DT, EXO5, MAPK14, ZNF350, FAM13A-AS1, NKAP, FASTKD3, TTN-AS1, RAB33B, ZNF641, RBM15-AS1, MITD1, ZCCHC8, CARD8-AS1, NPFF, MYNN, ABHD18,
INTS6-AS1, ZNF319, INTS8, MTERF1, HCG27, ZNF14, SLC30A6, ZEB1-AS1, DCLRE1C, ZNF148, ZNF445, MSL2, LYSMD3, AVIL, DDX59, NRDE2, ZSWIM8-AS1, ST20, VCPKMT, ZNF284, NLRC4, ZNF175, NRBF2, SPRY3, CXorf38,
UTP6, LINC01410, C14orf93, SLC9A8, STAT5B, ZNF443, GIT2, TRMT10B, IL10RB, PRANCR, DCP2, METTL18, SUPT20H, EDEM2, PAXIP1-AS2, KLHL8, PWWP2A, ZNF782, ZNF253, MXD3, KIAA0825, KLHL28, SPATA1, LINC00910, HARS2,
KBTBD7, MSL3, SLC22A4, P2RY13, ZNF227, MTG2, XKR8, TLR8, IRF2, SULT1A4, MAML1, ZCCHC9, CYP1B1-AS1, ZNF808, TLR5, TLR9, AP5B1, SLC7A6OS, CYB5R4, MIR4453HG, C8orf76, PIK3CD-AS1, KCNH7, NLRP12, ZNF429,
PGGT1B, KLLN, MSRB1, SERPINE3, TRIM21, ZSCAN9, SLC35E2A, ZNF830, ZSWIM1, CCDC32, IRAK4, GCA, PPWD1, APBA3, ZNF235, TEPSIN, ZSCAN32, CRNKL1, FADD, SETDB1, TLR1, LCOR, ALKBH1, EXOC6, SLFN12,
ALPK1, CIDEB, RBM12B, TAS2R14, TLR6, DLEU2, ATF1, AQP9, PDSS1, GABPB1, S1PR4, TRMT13, ZNF93, RMI1, ARL11, VIPAS39, SLC37A3, MTFMT, ZNF169, MNDA, TIPE2, MPPE1, LIPT1, ZNF586, ERCC6L2-AS1,
SLC12A9, ARHGDIB, SELL, XRN2, NFAM1, NUMB, RAMAC, NCF4-AS1, DHRS13, NRF1, BTN2A1, PSMD6-AS2, DUSP12, ABTB1, YIPF4, LINC00173, GAPT, CWF19L1, CLEC4D, HAUS4, CLEC4E, C16orf54, MCEMP1, ZNF75A, CARS2,
TMEM60, CHUK, KMT5B, FRAT1, AOAH-IT1, USP15, ZNF674-AS1, FUT7, ZNF234, LENG8-AS1, NUDT5, RC3H1, TREML2, LY96, TPK1, ZNF669, PLXNC1, FLOT2, RBM22, CEACAM4, LSM6, FOXN2, WDCP, HELQ, LYG1

Transcription factor: KIN (Kin17 DNA and RNA binding protein)
